GCM2 (GCM transcription factor 2)
Homo sapiens, ChEA3 tissue library, adipose

Content: genes co-expressed with the factor in samples of this tissue

Co-expressed genes (300):
OR4V1P, PEX12P1, RP1-59B16.1, MTATP6P23, RP11-365D9.1, OR51M1, PHB1P6, RP11-88E18.1, RP11-747H12.1, RP11-107C16.2, MTATP6P31, KATNBL1P4, SIX6, RP4-800M22.2, OR5P1P, RP11-40B20.1, IGKV3OR2-5, ANP32CP, MTND3P13, RARRES2P5, MOS, ADAD1, KRT84, RP11-719L21.1, MTND6P7,
CTC-559E9.9, OR2W5, CST9, MTCO3P19, RP11-621H8.2, FRG2HP, IRF5P1, OR51F3P, KRTAP12-4, HSPD1P9, TUBB8P10, MTCYBP1, RP11-113D19.9, OR10J6P, AF111168.1, GNL2P1, OR2M5, ANKRD36B, OR2H2, MARK3P3, OR8S1, AC010287.1, MTCO3P39, IFNWP9, OR52A5,
CNGA2, GOLGA6L11P, NCOA6, MTCYBP5, NOPCHAP1, OR2L1P, RP11-214J9.1, OCLM, KIAA1328, SPINK9, POTEC, ZFHX4, RPAP2, MRNIP, CCDC122, BPTF, AC012513.4, RP11-157G21.2, RPL23AP95, CNOT4, EPPIN, CYP3A5, MTRFR, MTND4P11, ANKRD36BP2,
HTN3, RUNX1T1, C4BPB, MIPOL1, CLLU1, OR10A5, FAM228B, SIGLEC8, CCDC30, ZNF670-ZNF695, MBD5, PGM5P2, PRDM2, AC073333.1, RPS2P44, VPS13B, PTTG3P, RP13-347D8.7, PPP5D1P, PDE6A, PATE3, ALOX12P2, FMR1NB, FRK, WDPCP,
HYPK, ATXN2, RP11-325O24.5, INTU, FBXL20, XRCC2, KRTAP26-1, FAM241A, RASEF, CFAP53P1, RP11-455G16.1, BLOC1S6, NFIA, SEC14L6, RP11-182E14.1, EYS, OFD1P17, RP11-60C6.3, ALMS1, HTRA4, INO80C, CYP3A43, AGBL1, RP11-429P7.1, SLC27A5,
SPDYE16, MTND4P33, SHPRH, ADAMTSL3, RILPL1, PATE4, AL023806.1, NEDD4, AC008072.1, MPV17L, OR52L1, IGHVII-20-3, AC006195.2, PEAK1, ZFP42, RP11-386I23.1, RBM17P2, POGLUT2P1, CLIP1, ASB3, PRR23B, RDH16, ABI2, RP1-76C18.1, MTCO1P51,
BRINP2, USP17L7, SLC60A2, ERC1, GLB1L3, TMPRSS11B, OR52A4P, RPEP2, OR6B1, KYNU, ZC3H11D, AC090094.1, MTCO3P4, AFF3, TEX9, AC010904.1, GADL1, OR51G1, ZNF814, HYKK, RP11-536C10.3, HTN1, KMT2C, ATP10B, TMEM45A,
NPAP1P3, CCDC125, CEACAM8, SLC10A2, USF3, CFAP251, RP11-124L9.2, CFAP97D1, OR11A1, RP11-93I21.2, FCF1P1, ZKSCAN3, EFCAB5, MYLK3, TCAF2, AC008746.9, RP11-648O15.1, SPEF2, SLC6A20, CBX5, ATP9B, ZNF365, TBC1D8B, CTCFL, RP11-274B21.1,
XYLB, AAK1, FSIP2, KCNV1, KPNA5, NRDE2, RNF222, RP11-15J10.8, AKR1B15, EP300, SFT2D2, DPY19L2P2, SLC24A5, BAZ2B, ZSCAN30, CAPN6, POTEI, ADCY2, ACSM2A, REL, OR3D1P, RP11-10O17.1, MTCYBP28, ZNF91, AC009967.3,
NPAP1P4, TNFRSF9, BOD1L1, DEFT1P, RP11-82O19.2, FUT2, MTCYBP32, TSEN2, FGF13, TMEM52B, OR8H2, MCF2L2, NBPF9, ZNF713, ANXA13, ZNF471, KMT2A, ZNF665, RBM28, SPIN2A, C10orf53, GALR1, STK33, RP11-962G15.2, USP17L15,
UBQLN3, FAM193A, GMEB1, RNF214, ASTN2, NANOGP5, C2orf81, OTOL1, BRD10, PHB1P7, CDH8, PRR3, OR1C1, OLA1P3, OR7D2, ASB4, FTO, AMD1P4, MYCBP2, NCMAP, MAPK6P3, ACSM2B, GOLGA8R, AC226150.3, MORC4,
GABRB3, OR4C4P, CYB5R5, AC007256.5, CCDC144BP, MTCL2, ADGRF1, ZNF562, CREBBP, PRRC2C, NPM1P11, CSPG4P12, UBN2, FBXO15, SLC5A2, UNC80, ATXN3, USP8, PSG2, KAT6B, ALG11, IGLCOR22-2, SULT1B1, RP11-169L17.3, ARHGAP8
